Organism: Homo sapiens
Source: ChEA3 tissue library, other lower GI
Content: genes co-expressed with the factor in samples of this tissue

Co-expressed genes (300):
RP11-629O4.1, BARHL2, AC000077.2, OTX2, KRT8P10, HTR2C, RP11-379K17.2, NDUFB9P2, RP11-753E22.2, SLC39A12, CELA3A, BRWD1P1, CTD-2501O3.2, PTF1A, RP11-713P14.1, PRSS3P2, CPA2, PRSS1, RP11-476I15.6, ATP4B, CPA1, AC010095.6, RPLP0P11, CELA2B, MTCO1P35,
MTHFD2P5, RPSAP23, AC125238.2, GRM8, PRSS3P3, RP11-166J22.1, CABP2, RPSAP28, AHCYP8, RP11-329A14.2, BIRC8, PRSS3P4, RP11-543E8.2, PNLIPRP1, AMY2B, AC114755.4, RP11-96L14.8, CELA3B, UTS2R, RPL36AP6, RP5-837J1.1, RP11-429H5.1, NECAP1P1, NEUROG1, AC099535.4,
RP4-803A2.1, MFRP, RP11-958J22.2, BMI1P1, SAR1AP1, LIPF, CCKAR, RP11-524L6.2, AC017079.3, RP11-510M2.4, F5, RPS15AP25, CELA1, NUCLEOLINP2, RP11-571E6.1, RPL7P5, RPS23P7, BLOC1S2P1, MTCYBP5, RP3-510O8.3, ASS1P6, RP11-810O3.2, RP6-29D12.3, AHCYP5, PRSS3P5,
FAF2P1, MATN4, RP11-96C23.12, RP11-28P17.3, RPS7P6, DLK1, SLC13A4, ARL2BPP2, RP11-716A19.3, RPS15AP9, TTR, RP11-107C16.2, BTF3L4P3, RP11-753E22.3, RP11-322A17.1, RP3-406A7.1, NCAN, CTRL, ALDH7A1P3, PNKDP1, AC108039.1, CTRB2, RP11-334L9.1, AC006445.6, PNLIP,
AHCYP7, IGLCOR22-1, RP11-361A23.3, RPSAP31, RP11-467N20.7, CTA-714B7.4, SYCN, MRPL2P1, RP5-1108M17.5, ATP5MC2P1, DPP3P1, RP11-147K6.2, RP11-355K23B.1, RP11-92C4.4, GUCA1C, CLPS, DDX6P1, FAM8A3P, RP11-396C23.3, PRSS38, SHC1P1, PRSS3P1, RP11-392C20.1, RP11-343B5.1, RP5-836E8.1,
PPIL1P1, PA2G4P1, EEF1A1P27, RP11-66B24.3, RPL10L, COL9A3, FLT1P1, CTRB1, IRS4, MT1P3, MRM3P2, CEL, PRPF38AP1, AIFM3, RP11-286H14.4, CCT4P1, EEF1A1P15, RP11-109P14.8, BTF3P9, HNRNPCP10, GKN1, RP11-241F15.9, RP11-59O2.1, DEFB115, CCDC140,
RP11-759L5.2, THAP12P6, COPS5P1, FXYD6P1, EEF1A1P10, NUS1P4, RP11-313E4.1, RAD23BP2, AC005229.5, CLIC1P1, DRD5P2, RP11-352B15.5, AMH, CLIC6, RP13-75G22.1, CYCSP48, AC234582.1, HMGB1P12, RP11-77P16.1, AL139333.1, RP11-603B13.1, TUBBP8, AC138517.5, ARAFP2, SNRPGP8,
COL9A1, RP11-804M7.2, HLA-DRB8, PHF2P2, SNRPCP8, RP3-406C18.1, INS, AC138645.1, BSNDP4, CTD-2616J11.15, DEFT1P, KRT127P, KRTAP12-4, MTCO1P52, MTCO1P56, MTCYBP15, MTND4LP10, RP11-362I1.2, RP11-5P18.11, RP11-776A13.4, RP4-668E10.2, RP5-901A4.5, RP6-29D12.2, RPL39P31, RP11-578F21.4,
RP11-58O3.1, RP11-805L22.1, RP11-393N21.1, PDIA2, RP11-960H2.1, VDAC1P10, CDRT15P5, MTCYBP8, PSCA, RP11-39C10.1, RP1-31B8.1, PHB1P14, AHCYP3, ATP5MC1P7, RAB1C, RPLP0P1, RP11-583F24.4, SERPINA13P, RP11-128A6.3, MTCO2P23, RAX, SPRR2C, VN1R8P, RP11-615I2.3, KRTAP19-4,
OR4D7P, TAB3P1, AC068135.1, BHLHE23, CTD-2557P19.4, RP11-21I4.2, RP11-629O19.1, C1DP2, RP11-481K9.4, BTBD17, TBC1D3P4, RP11-368N21.1, SDC4P, RP11-633G11.1, RP11-136G2.1, SLC25A5P8, PABPC1P10, CCNQP2, MRPS11P1, BPIFB3, RP11-672L10.5, CLUHP8, AC009502.1, ATP6V1G1P3, CHEK2P5,
AC021021.1, CTB-60E11.11, AC006026.9, CTB-147N14.7, CYP2C44, RP11-273P3.1, RP11-556I14.3, USP9YP26, ZCCHC13, ZNF971P, RP11-185H22.1, CTD-2533K21.1, RP11-822P1.1, AC135999.2, SSU72P1, SIGLEC29P, HNRNPA1P18, AP1B1P2, HPRT1P2, RP4-724P12.1, RP11-1281K21.9, RP1-203P18.1, RP11-560G2.2, IGLVV-66, PYDC2,
DUX4L45, RPS8P6, DKKL1P1, CTD-2007F2.1, CTD-2620I22.2, CFL1P4, RPL17P51, RPL7AP38, RP11-347C18.1, RP11-815J4.5, CTD-2122P11.1, ATP5MGP7, RP11-361A23.2, RP11-22N12.2, HNRNPA3P16, SEPHS2P1, GFAP, RP11-438O11.1, DPP3P2, RP11-553L6.3, PLA2G1B, RP11-296L22.7, CYCSP42, HSPD1P2, HMGB1P32

Transcription factor: BSX (brain specific homeobox)
